DMRTB1 (DMRT like family B with proline rich C-terminal 1)
Homo sapiens, ChEA3 tissue library, lung

Content: genes co-expressed with the factor in samples of this tissue

Co-expressed genes (300):
AC115115.4 SLC25A5P9 IGKV3OR22-2 CBX1P5 RP11-51E20.1 DUTP4 AC110754.3 KLF8P1 GOLGA2P6 MEP1AP4 OR4K5 IRGC RP5-964H19.2 CST8 RP11-558F24.2 RPL6P21 KYNUP3 RP11-959F10.5 AC140725.8 RP1-131F15.2 RPL29P2 EPO ACTG1P16 SLC29A4P1 MTND5P28
AC006987.6 POU5F1P5 CENPUP2 BOD1L2 RPL23AP22 FAM197Y9 LMX1A LCE1B SERPINE3 ZNF705D RP11-527L4.9 AF165138.7 CH507-42P11.1 TECTB AC092638.2 RPS6P21 GJA1P1 RP11-638L3.4 IPO8P1 NRBF2P4 AC013470.8 CACNG3 AC002310.17 PRR9 ERLIN2
PAX2 KLF15 GAN GOLGA8S SPRR2E LCNL1 REXO1L6P CRB1 AICDA ANKRD20A7P LRRC63 OR8B5P RP5-928E24.4 ABHD17AP6 RBMY2FP LMOD2 RP11-329N22.2 ENTPD8 AC004019.10 SRRM3 OR7E148P GDF7 ADAM20P1 PGAM1P11 SHC1P2
ARK2C HS3ST3B1 ADCYAP1R1 MAFA SSX5 CHRNA4 RASA4B UCN3 IBA57 FAM110D NUTM2G PPIAP19 RPS26P47 IFNL3P1 NTNG2 ZNF688 RP11-350E12.5 SPINK13 STAR RUNDC3B RIPPLY3 TBR1 GRIA4 RBBP8P1 RP11-123C21.2
AKR1C8 RP11-5A19.5 FOXI2 ANKRD34A GPT UBE3D ADRB1 GAD2 CFHR3 SYCP3 ADPRHL1 FIS1 NOVA1 SLITRK2 CTD-2062F14.2 ADAMTS18 RP1-296G17.3 POM121L9P SUMO2P17 CYP3A4 PLA2G3 ASGR1 PSD4 FOXB1 ZIC1
SLITRK3 UBTFL11 RPS2P45 RP11-722G7.1 CDHR2 PCBD2 AC074141.3 ZNF285 NPM2 KB-1980E6.2 KCNK10 GRID2 RP11-350G24.2 AC007040.11 RPL37AP1 SYT12 FAM181B CELF5 AFMID MIR9-1HG PAK5 RP11-12A20.7 MSX1 ATP8A2 TRMT9B
ZNF492 ZNF284 CRIPT WSCD2 ALG14 AFF2 CCDC121 STRN3 AC002429.5 CICP27 CCDC192 ASTN1 MOBP SPMIP5 TMPRSS11B BCL10 DNAJB5P1 TMEM41A WBP11P1 SLC5A5 CSRP3 PROSER3 CDH4 RP11-324H7.1 CDK4P1
DSTNP1 RP11-766F14.2 PGLYRP2 OPRK1 LILRA5 RND2 OSTM1 GARNL3 RP11-69H7.2 JAKMIP2 TLCD2 USP27X TEX2 SCLY FAM180B AC008686.1 RPL7P41 FRMPD3 RP11-1348G14.1 NDE1P2 KDM3B RP11-628J14.1 RP11-503N18.5 PPIAL4G CFAP251
SKIDA1 IPO5P1 NXPH3 RP11-333E13.4 SLC25A48 MAS1 PEAK3 ABC7-42418200C9.1 DLG2 CNGA1 TCEANC KRTAP4-16 CASKIN1 HAUS2 AQR RP11-252A24.2 DPF1 LAMB4 AC079753.4 FANCD2 CXXC4 CCNDBP1 POU3F2 AC083899.1 SALL4
ETV3 KCTD6 CSPG5 RP1-34L19.1 KDM8 AP1S3 TEDDM1 AC004386.4 GSG1L FUT2 PCK1 RNF150 ZNF414 PMEL HS3ST4 RTEL1P1 NIFKP4 SYT2 RP3-393P12.1 NPB AC069368.3 SIX3 SGPL1 GCM1 C2orf68
IL1RAPL1 PXYLP1 SENP2 AGBL2 GABRA4 BCRP2 NPFFR1 ACKR2 SBK3 HINT3 ATP2B2 CRX C17orf107 CORIN LGI1 PROCA1 CLEC17A CDKL1 CD180 CACNA1E MSI1 CCDC170 ZNF286B BEGAIN EMCN
KCTD16 CTC-479C5.12 RPLP0P2 HNF4A SLC26A4 FAM76A KLHDC7B HOXC8 GCKR CTU1 LYPD4 CDH13 ZNF66 MAPKBP1 LHX9 RP11-15G8.1 EBF1 ERBB4 CYP4A11 ANO5 DLX3 EMX2 KNG1 DCAKD FKBP9P1
